Organism: Homo sapiens
Source: Harmonizome dataset GAD Gene-Disease Associations
Set type: disease
Association: gene-disease associations curated from genetic association studies
Measurement: genetic association by data aggregation from genome-wide association and other genetic association studies

Genes (53):
ABCC1, CHEK1, FANCG, ABCC3, ABCG2, USP1, BRCA1, MSH3, ABCC5, EXO1, FANCA, ATR, CDKN1A, MRE11, FANCD2, FANCM, TP53BP1, PRSS2, NBN, MMS19, RAD50, CDKN2A, FANCE, RAD51D, BRCA2,
PALB2, CYP1B1, TP73, CDKN1B, SOD2, MDM2, TREX1, FANCF, FANCC, FANCL, MCPH1, ABCB1, RAD51, MDC1, MSH6, RBBP8, MLH1, MSH2, PRSS1, ABCC2, PMS1, MPO, TOPBP1, BRIP1, RAD54B,
SEM1, ATM, ABCC4

Set: adenocarcinoma; pancreatic neoplasms
disease cluster belonging to disease group cancer (Genetic Association Database)
